Organism: Homo sapiens
Source: Probes & Drugs

Targets (5):
- MAOA (monoamine oxidase A): biochemical pActivity 5.28
- HDAC6 (histone deacetylase 6): biochemical pActivity 6.52
- RORC (RAR related orphan receptor C): biochemical pActivity 6.15
- DMD (dystrophin): modulator
- BLVRB (biliverdin reductase B): biochemical pActivity 6.7

Compound: ATALUREN
